Set: MYD88 UP HBL1
Species: Homo sapiens
Database: SignatureDB (Staudt laboratory)

Genes (285):
ABTB2, ADAD2, ADAM8, ADAR, AHSA1, ALDH1B1, ANKRD18B, ANP32B, APBB2, APOL6, ARFGAP1, ARFRP1, ARG2, ASS1, ATF3, B3GNT7, BAMBI, BATF, BATF3, BBS5, BCL3, BTBD19, DEPP1, ADIRF, PROSER2, TMEM266, LINC02693, RRM2, CMSS1, C6orf58, ERCC6L2, CALM1, CAMKV, CBFA2T2, CCDC28B, CCDC86, CCL3, CCL3L3, CCL4, CCND2, CCR7, CD22, CD69, CD80, CDKN1A, CDT1, CHPT1, CMPK2, CTU1, CYB5R2, CCN1, DACT3, DCP1A, DCUN1D5, DDX60, DEPDC7, DGKI, DUXAP10, DVL1, EBI3, EIF1AD, EIF5AL1, ELF3, ELL2, EPHB1, EPSTI1, ERAP2, ETV4, EWSR1, CALHM6, CIBAR1, FBXO24, FCRL4, FEZ1, FHL2, FKBP4, FLJ31713, FLNA, FRMD4A, FXR2, FYN, GADD45B, GALNT14, GALNT18, GAS6, GBP1, GDF9, GLDC, GPAM, GPD1, GRAMD1B, GRB10, GRM4, GRPEL1, HCK, HERC6, ERVV-1, HES6, HLF, HMBS, HTR3A, ICAM1, IFI44, IFI44L, IFIT1, IFIT3, IFNB1, IL10, IL2RB, IL4I1, IL6, IL6ST, IRF7, ISL2, JAK3, KBTBD11, KCNN4, KCTD17, MTCL1, KLF1, KLHDC4, KLHDC7B, KLHL17, LAT2, LDHA, LDLRAD3, LGALS3, LHFPL6, LHFPL1, LIMA1, LOC283663, LOC285141, LOC346329, LOC375295, LOC643668, LOC644538, LOC79015, LRP4, LRPPRC, LRRC32, LRWD1, LYPLA2, MAGEE1, MAP2K6, MCM7, MGC13053, MIR155HG, MKNK2, MREG, MVK, MX1, MYBL1, MYD88, MYO7A, NAMPT, NAA60, NCAPH2, FAM225B, NEXN, NFE2L1, NFKBIZ, NOC2L, NOL6, NOL7, NPFFR1, NPM1, NR1D2, NUCKS1, OAS2, ORM1, OSM, PA2G4, PDAP1, PDGFRL, PES1, PHF20, PIM1, PLEKHF1, PLK3, PLXNA1, PMAIP1, PMP22, PNMA6A, POLD1, POLR2E, POU2F2, POU5F1, PRDX1, PRR7, PRRG2, PRRT2, PSMD11, PTGER4, PTGES3, PTGIR, PTGS1, RAB39A, RAB29, RAI1, RASGRP1, RASL10B, RASSF4, RCC1, RGL1, RGS16, RHEBL1, RIN1, RLN3, RNF183, RPL7L1, RPS6KB1, RPS6KB2, RUNX1, RYR1, SACS, SCARB1, SCLY, SCUBE2, SGK1, SIX5, SKP2, SLC12A8, SLC16A9, SLC1A5, SLC39A3, SLC3A2, SNRNP70, SNRPB, SNRPD3, SNRPF, SNX18, SOCS3, SOCS7, SRF, SSTR2, STIP1, TAF3, TAGAP, TAGLN2, TCF19, TCOF1, TGM1, TIMM13, TLE3, TMEM109, TMEM74, TMIGD2, TMPRSS6, TNF, TNFAIP2, TNFAIP3, TNFAIP6, TNFRSF13B, TNFRSF21, TNFSF4, TNIP1, TP63, TRAF1, TRIM36, TRIM65, TRPM6, TSPAN33, TSR2, TTC39C, TUB, TYMP, UBE2J2, UBE2S, UHRF1, UNG, USP12, USP18, USP41P, VEGFA, VMP1, VSIG10L, VSX1, WDR46, XAF1, ZC3H10, ZNF530, ZNF561, ZNF788P, ZNF829, ZSCAN2
